# Aminoaciduria

Organism: Homo sapiens
Source: DisGeNET, all sources
Class: Disease or Syndrome

Score 0.1 to 0.3 (58):
- ASL (argininosuccinate lyase)
- ATP7B (ATPase copper transporting beta)
- BCS1L (BCS1 ubiquinol-cytochrome c reductase complex chaperone)
- CASR (calcium sensing receptor)
- CLCN5 (Cl-/H+ antiporter 5)
- COX6B1 (cytochrome c oxidase subunit 6B1)
- COX8A (cytochrome c oxidase subunit 8A)
- COX10 (cytochrome c oxidase assembly factor heme A:farnesyltransferase COX10)
- CPS1 (carbamoyl-phosphate synthase 1)
- CTNS (cystinosin, lysosomal cystine transporter)
- DDB2 (damage specific DNA binding protein 2)
- EHHADH (enoyl-CoA hydratase and 3-hydroxyacyl CoA dehydrogenase)
- ERCC2 (ERCC excision repair 2, TFIIH core complex helicase subunit)
- ERCC3 (ERCC excision repair 3, TFIIH core complex helicase subunit)
- ERCC4 (ERCC excision repair 4, endonuclease catalytic subunit)
- ERCC5 (ERCC excision repair 5, endonuclease)
- FH (fumarate hydratase)
- GALE (UDP-galactose-4-epimerase)
- GALT (galactose-1-phosphate uridylyltransferase)
- GCLC (glutamate-cysteine ligase catalytic subunit)
- HGD (homogentisate 1,2-dioxygenase)
- HNF4A (hepatocyte nuclear factor 4 alpha)
- LMNA (lamin A/C)
- MARS1 (methionyl-tRNA synthetase 1)
- MT-TN (mitochondrially encoded tRNA asparagine)
- MT-TS1 (mitochondrially encoded tRNA serine 1 (UCN))
- NAGA (alpha-N-acetylgalactosaminidase)
- NEU1 (neuraminidase 1)
- OAT (ornithine aminotransferase)
- OCRL (OCRL inositol polyphosphate-5-phosphatase)
- OTC (ornithine transcarbamylase)
- PEX1 (peroxisomal biogenesis factor 1)
- PEX5 (peroxisomal biogenesis factor 5)
- SCO1 (synthesis of cytochrome C oxidase 1)
- SLC1A1 (solute carrier family 1 member 1)
- TK2 (thymidine kinase 2)
- UMPS (uridine monophosphate synthetase)
- XPA (XPA, DNA damage recognition and repair factor)
- XPC (XPC complex subunit, DNA damage recognition and repair factor)
- SUCLA2 (succinate-CoA ligase ADP-forming subunit beta)
- KYNU (kynureninase)
- SLC7A7 (solute carrier family 7 member 7)
- GRHPR (glyoxylate and hydroxypyruvate reductase)
- KMT2B (lysine methyltransferase 2B)
- ZMPSTE24 (zinc metallopeptidase STE24)
- SLC35A1 (solute carrier family 35 member A1)
- SLC19A2 (solute carrier family 19 member 2)
- FTCD (formimidoyltransferase cyclodeaminase)
- SPINK5 (serine peptidase inhibitor Kazal type 5)
- FASTKD2 (FASTK mitochondrial RNA regulator 2)
- HIBCH (3-hydroxyisobutyryl-CoA hydrolase)
- RRM2B (ribonucleotide reductase regulatory TP53 inducible subunit M2B)
- TACO1 (translational activator of cytochrome c oxidase I)
- COA8 (cytochrome c oxidase assembly factor 8)
- COX14 (cytochrome c oxidase assembly factor COX14)
- COX20 (cytochrome c oxidase assembly factor COX20)
- GLYCTK (glycerate kinase)
- PET100 (PET100 cytochrome c oxidase chaperone)

Score below 0.1, mostly text-mined (10):
- SLC6A19 (solute carrier family 6 member 19)
- GPT (glutamic--pyruvic transaminase)
- LYZ (lysozyme)
- PTH (parathyroid hormone)
- SLC5A2 (solute carrier family 5 member 2)
- HNF1A (HNF1 homeobox A)
- TP53 (tumor protein p53)
- ABCB6 (ATP binding cassette subfamily B member 6 (LAN blood group))
- CLTRN (collectrin, amino acid transport regulator)
- LINC01672 (long independently transcribed non-coding RNA 1672)

UMLS: C0238621
